Signature: HeadandNeck_Thurlow10_34genes
Species: Homo sapiens
Database: GeneSigDB
Description: Supplementary Table 3
Tissue: Head and Neck Cancer
Study organism: Human
Platform: Agilent_Human1_cDNA
Source paper: PMID 20458058, TableS3c1

Genes (32):
ADAM19 BLK CCL5 CCR5 CLCN2 CLN3 COL7A1 CPT2 CSF2RA CSF2RB EVC GSTT2B HOXD10 HTN1 IL21R IL2RA IL2RG IL6ST IL7 KCNA6 KLHL2 KLHL27 MAPK13 MT-ND4L NECTIN1
NHERF2 PHEX SYNRG TNFRSF17 TNFSF13B TNFSF8 ZMYM4
